# phototransduction, UV

Organism: Sus scrofa
Source: Gene Ontology annotations
Aspect: biological process
Evidence codes: IEA electronic annotation

The sequence of reactions within a cell required to convert absorbed photons from UV light into a molecular signal; ultraviolet radiation is electromagnetic radiation with a wavelength in the range of 10 to 400 nanometers.

Genes annotated directly (1):
- OPN5 (opsin 5): involved in, IEA

Identifier: GO:0007604
Synonyms: phototransduction, ultraviolet light; phototransduction, ultraviolet radiation; phototransduction, UV light; phototransduction, UV radiation
Parent terms: is a phototransduction; is a detection of UV; is a cellular response to UV
